Organism: Xenopus tropicalis
Source: Gene Ontology annotations
Aspect: biological process
Evidence codes: IBA biological aspect of ancestor

Genes annotated directly (2):
- LOC100489307 (ubiquitin carboxyl-terminal hydrolase CYLD): involved in, IBA
- cyld (CYLD lysine 63 deubiquitinase): involved in, IBA

Further genes annotated to more specific terms (3):
- fas (Fas cell surface death receptor)
- mlkl (mixed lineage kinase domain-like)
- tnfrsf10b (tumor necrosis factor receptor superfamily member 10b)

GO term: necroptotic process
A programmed necrotic cell death process which begins when a cell receives a signal (e.g. a ligand binding to a death receptor or to a Toll-like receptor), and proceeds through a series of biochemical events (signaling pathways), characterized by activation of receptor-interacting serine/threonine-protein kinase 1 and/or 3 (RIPK1/3, also called RIP1/3) and by critical dependence on mixed lineage kinase domain-like (MLKL), and which typically lead to common morphological features of necrotic cell death. The process ends when the cell has died. The process is divided into a signaling phase, and an execution phase, which is triggered by the former.
Identifier: GO:0070266
Synonyms: RIPK1-mediated regulated necrosis
Parent terms: is a programmed necrotic cell death
Child terms with annotated genes: necroptotic signaling pathway (3)
